cellular response to leukemia inhibitory factor
Homo sapiens, Gene Ontology annotations

Any process that results in a change in state or activity of a cell (in terms of movement, secretion, enzyme production, gene expression, etc.) as a result of a leukemia inhibitory factor stimulus.

Identifier: GO:1990830
Synonyms: cellular response to CDF; cellular response to cholinergic differentiation factor
Parent terms: is a cellular response to cytokine stimulus; is a response to leukemia inhibitory factor
Aspect: biological process
Evidence codes: IEA electronic annotation; ISS sequence or structural similarity

Genes annotated directly (2):
- SBNO2 (strawberry notch homolog 2): involved in, ISS; IEA
- HNRNPU (heterogeneous nuclear ribonucleoprotein U): involved in, ISS; IEA

Genes annotated directly: involved in, IEA (8):
- MEG8 (maternally expressed 8, small nucleolar RNA host gene)
- MIR493 (microRNA 493)
- MIR433 (microRNA 433)
- MIR370 (microRNA 370)
- MIR224 (microRNA 224)
- MIR324 (microRNA 324)
- MIR342 (microRNA 342)
- MIR455 (microRNA 455)

Complexes and other annotated entities (8):
- Hsa-Mir-224_pre stem-loop: involved in, IEA
- Hsa-Mir-324_pre stem-loop: involved in, IEA
- Hsa-Mir-342_pre stem-loop: involved in, IEA
- Hsa-Mir-370_pre stem-loop: involved in, IEA
- Hsa-Mir-433_pre stem-loop: involved in, IEA
- Hsa-Mir-455-v1_pre stem-loop: involved in, IEA
- Hsa-Mir-455-v2_pre stem-loop: involved in, IEA
- Hsa-Mir-493_pre stem-loop: involved in, IEA
